abnormal spinal cord morphology
Xenopus laevis, Xenbase phenotype annotations

Any unspecified morphological anomaly of the spinal cord, such as, for example, abnormal shape or colour.

Identifier: XPO:0102070
Synonyms: abnormal morphology of spinal cord

Genes whose perturbation gives this phenotype (2):
- raf1.L (Raf-1 proto-oncogene, serine/threonine kinase L homeolog): mRNA injection PMID:37066513
- raf1.S (Raf-1 proto-oncogene, serine/threonine kinase S homeolog): mRNA injection PMID:37066513
